# dermatan sulfate proteoglycan biosynthetic process

Organism: Gallus gallus
Source: Gene Ontology annotations
Aspect: biological process
Evidence codes: IEA electronic annotation

The chemical reactions and pathways resulting in the formation of dermatan sulfate proteoglycans, which consist of a core protein linked to a dermatan sulfate glycosaminoglycan. The dermatan sulfate chain is composed of the repeating disaccharide unit beta-(1,4)-D-hexuronic acid-beta-(1,3)-N-acetyl-D-galactosamine. Tthe former can be a mixture of sulfated and nonsulfated D-glucuronic and L-iduronic acids, and the latter can be O-sulfated. Dermatan sulfate chains are covalently linked to serine/threonine residues (O-linked) of the core protein via a tetrasaccharide linker sequence (xylose-galactose-galactose-glucuronate).

Genes annotated directly: involved in, IEA (4):
B3GALT6, CHST12, CSGALNACT2, DSE

Identifier: GO:0050651
Synonyms: chondroitin sulfate B proteoglycan biosynthesis; chondroitin sulfate B proteoglycan biosynthetic process; dermatan sulfate proteoglycan anabolism; dermatan sulfate proteoglycan biosynthesis; dermatan sulfate proteoglycan formation; dermatan sulfate proteoglycan synthesis
Parent terms: is a proteoglycan biosynthetic process; is a dermatan sulfate proteoglycan metabolic process; is a protein O-linked glycosylation via xylose
